# Regulation of cytoplasmic and nuclear SMAD2 3 signaling

Organism: Rattus norvegicus
Source: NCI-Nature Pathway Interaction Database, Enrichment Map gene sets
Note: members projected from human orthologs

Genes (16):
Ctdsp1, Ctdspl, Kpna2, Kpnb1, Map3k1, Mapk1, Mapk3, Nup153, Nup214, Pias4, Ppm1a, Smad2, Smad3, Smad4, Tgfbrap1, Ube2i
